Breast MCF-7 BTO:0000093 MFM R3-2
Homo sapiens, Enrichr library ProteomicsDB 2020

Set type: proteins with high abundance in a cell line or tissue by mass spectrometry
Resource: https://www.proteomicsdb.org/

Genes (282):
ABCA3, ABCC5, ABRACL, ACTL6A, ADAT1, ADK, AGAP2, AGR2, AHCY, AHDC1, AIP, ALDH3A2, ALDH4A1, ANK3, ANKRD16, ANXA11, AP4M1, APOD, ARF1, ARF6, ARFIP2, ARHGAP31, ARHGAP39, ARL1, ARL3,
ARL6IP1, ASS1, ATP6V0D2, ATP9A, ATRIP, B4GALT7, BANF1, BARD1, BAZ2B, BCAS1, BCOR, BLTP2, BLVRB, BMI1, BPHL, CAMLG, CBFA2T2, CC2D1A, CCDC6, CDC123, CERS2, CMBL, CMC1, COMT, COMTD1,
CORO1B, CPNE1, CRAT, CRYM, CSPP1, CTPS2, CUTA, DCD, DDHD2, DDT, DDX3X, DHRS7B, DIP2C, DLG5, DNAJA4, DNAJC13, DNASE2, DPP8, DUSP23, DYNC2I2, DYNLT3, ECI2, EI24, EIF1AX, EIF2S1,
EIF2S3, ELOC, EPB41L4B, EPC1, EPN3, ERI3, ERLIN2, ESPN, EVI5, FAAH, FAAH2, FAAP100, FBLL1, FBP1, FBP2, FBXO11, FBXO4, FBXW9, FCER1G, FER1L4, FNTA, FUNDC1, GDI2, GET3, GFM1,
GGPS1, GNPNAT1, GPATCH1, GPD1L, GSTM3, GTF2IRD1, HDDC3, HEBP2, HSBP1, HSD17B10, HSD17B4, HSP90AA4P, HSP90AA5P, IFT27, IPO13, IRF6, ISOC1, ITFG1, ITGB8, ITIH2, KIF1A, KRT1, KRT10, KRT2, KRT7,
KRT9, LARP6, LATS1, LMTK2, LSM1, LSM4, LYST, MACROD1, MANSC1, MAP2K3, MAPK15, MAPK7, MARCHF5, MB, ME1, MPP7, MPV17, MRI1, MTHFD1, MTMR6, MZT2B, NAA50, NANS, NDEL1, NDFIP1,
NEDD4, NINJ1, NKTR, NOL3, NQO1, NR2F6, NUBPL, OBSL1, OPHN1, OSTC, PADI2, PASK, PATJ, PDCD6, PDCD6IP, PEX16, PFN2, PGLS, PHF12, PHF21A, PHKG2, PIGQ, PIR, PKN2, PKP1,
PLXNA2, POLI, POMP, PPDPF, PPP1R9A, PPP2R1A, PPP2R5E, PRDX2, PRDX6, PRMT1, PRODH, PRSS3, PSMC3, PSMC6, PSMD11, PTGR2, QRSL1, RAB25, RAB5C, RALGAPA1, REST, RGL2, RIC1, RPL23, RPL27A,
RPS6KB2, RPS7, RPS9, RTN4IP1, S100A11, S100A14, S100A16, SCAP, SEC23A, SEC24C, SELENOM, SENP6, SENP8, SEPHS2, SERPIND1, SERPINF2, SETD7, SEZ6L2, SH3GLB2, SHQ1, SHROOM2, SIK2, SLC12A2, SLC25A6, SLC27A1,
SLC35E1, SNCG, SNRPD1, SNRPD3, SNX14, SPG21, SREBF2, SRPRB, SRSF3, STARD13, STUB1, STX8, SUB1, SUGP2, SURF6, SYAP1, SYNJ1, TANC2, TARS1, TATDN1, TBX3, TCP1, TFAP2A, TFG, TGFBR1,
TIMM9, TMED10, TMED9, TMEM65, TNRC18, TNRC6C, TP53I11, TPCN1, TRERF1, TRIM27, TRIM3, TRIP13, TSPAN13, TSPYL2, TSR3, TTC21B, UBA1, UBE2M, UBE2N, UCHL3, UPF1, URI1, USP40, USP7, VDAC2,
VGLL4, VPS37C, WDR13, YIPF6, YY1AP1, ZBTB2, ZNF385A
